microRNA family: miR-182-5p
Species: Mus musculus
Database: TargetScan Mouse
Method: predicted from conserved seed matches in 3' UTRs; 8mer sites are usually the strongest, then 7mer-m8 and 7mer-A1

Predicted targets whose best site is 7mer-1a (406):
Phyhipl Castor2 Zbtb41 Fyttd1 Stx5a Slc22a23 Cbln4 Ube2l3 Celsr1 F13a1 Gm20388 Ccdc92 Camkk2 Stk26 Ctdp1 Elavl1 Phldb1 Echdc1 Foxp2 Hes1 Trib3 Smim14 Ddah1 Zhx2 Gad2
Mycbp2 Dclre1b Rbm26 Ptgr3 Miga2 Vangl2 Ppp3ca Chst10 Slc16a9 Xkr4 Reep1 Nop9 Zic2 Eml5 Srpk1 Slc22a21 Tns3 Itpr1 Stag1 Bcl2 Cpeb1 Nexmif Ntmt2 Arhgap17 Plekhm1
Adgra2 Dpy19l3 Lmnb2 Dnajc30 Ntn4 Clic5 Dlgap2 Celf2 Cdc42bpg Slc35c1 Marchf3 Tut4 Cers2 Hspa13 Scn2a Jade2 Dgkh Sos1 Dhcr24 Cnot6l Snf8 Evi5l Prrt3 Cdh20 Eif3j1
Tead1 Tmem198 Rcc2 Grb10 Mctp2 Map3k20 Cadm1 Foxk2 Pik3r1 Nus1 Slc38a4 Dock4 Ssh2 Tnrc6a Brpf3 Pard3b Trio Lrch2 Ankrd52 Mtcl2 Kcnk10 Tspan14 Brwd3 Lgi1 Scn9a
Plppr4 Ankib1 Ppp1r11 Scn3a Brwd1 Tbl1x Ppp1r12a Pax6 Ankrd27 Commd1b Dmrt3 Arhgef12 Vps26a Zfand5 Has2 Nhlrc3 Zfp532 Eea1 Map3k3 Ppp2r3a Prkce Plekhh2 Mgat5 Pdcd6 Nova2
Trim71 Yipf4 Arid4a Peds1 Unc13c Dnaaf9 Lmtk3 Prtg Oxsr1 Foxo1 Slc1a1 Dbx1 Scn1a Map2k3 Dixdc1 Fhl1 Map2k1 Eif3j2 Galnt2 Rnf139 Hs2st1 Mospd2 Kdm6a Phf21b Slc25a1
Slc39a1 Rab3c Kif5a Taf4b Umad1 Sort1 Nudt2 Col13a1 Yes1 Tiam1 Rictor Stxbp5 Rnf183 L3mbtl1 Daam1 Nt5dc3 Sppl2a Slc35a1 Taf12 Adam19 Casp2 Zic3 Vat1l Golph3l Ilrun
Cnih4 Tspan4 Ep300 Gprasp2 Cdc37 Slc12a6 Nampt Cep85l Camk2n1 Creb1 Sbds Zhx1 Ptp4a1 Ttbk2 Snai2 Phip Sdc2 Myrip Zdhhc5 Prr11 Rab23 Tox Cep170b Plod2 Arpc1b
Gdnf Dcx Pkn2 Slc8a1 Tpd52 Grid1 Arid3a Prkar1a Csrnp3 Slc39a13 Gphn Fgf14 Wdr82 Klhl2 Acer2 Amotl2 Slain2 Etv3 Slc35a2 Fbxo33 Kctd7 Clvs1 Pdgfra Ttyh3 Bicd2
Bco1 Kcnj14 Mapk9 Sap30l Mras Unc5d S1pr1 Ccnd2 Polr3g Frmd4a Rps6ka6 Gpr22 Myo1d Cacna2d1 Rab40b Greb1 Ezr Tbr1 Atxn1l Morf4l1 Fyco1 Slc22a5 Aff4 Ndrg1 Pnpla8
St6galnac3 Antxr2 Eif4ebp2 Mdm4 Hook3 Rapgef4 Sik1 Spen Astn1 Pfn1 Usp5 Reck Gcnt1 Gria1 Cbx2 Dgkk Ppfibp1 Dlat Atg7 Prdm16 Slc61a1 Vat1 Mapre1 Sp8 Pan3
Tmem127 Jmjd1c Fnta Rundc3b Nup50 Cd164 Prps2 Bcat2 Rab7 Rab34 Sh3kbp1 Ccdc88a Ahr Edem3 Lcor Ube2k Fem1b Ero1b Kcnh5 Dgkg Cdc73 Rftn1 Dock1 Nat8l Phf20l1
Adgrl3 Myb Rev1 Dnmt3a Esrrg Eif2s1 Fut9 Gan Pak3 Sinhcaf Mpp1 Onecut1 Gid4 Phf6 St8sia3 Cog3 Sh3pxd2b Zfp398 Lmod1 Htr1b Tmem126a Smcr8 Dcaf10 Rad23b Nipbl
Fam110b Insig2 Tmem86a Chst1 Igf2bp1 Cxadr Reps2 Sox6 Sox5 Tln1 Cobll1 B3gnt2 Slc33a1 Paip1 Plekha8 Dgcr2 Nox4 Grhl2 Cacna2d2 Syne2 Esyt1 Cyrib Cdk12 Pou4f1 Kctd2
Luzp1 Grb2 Gpr21 Fzd9 Klhl7 Lrit1 Snx29 Ywhae Deptor Rnf130 Pgap1 Epha3 Hecw2 Fam53c Nr4a3 Pcsk5 Pde7b Nptx2 Etf1 Med14 Stk17b Slc7a8 Phaf1 Macir Fam149b
Tspoap1 Rabgap1 2310022B05Rik Nlgn2 Sesn3 Dpysl5 Rell1 Prox2 Tsc22d2 Mgat2 Rab35 Gnai3 Tmem203 Pias1 Kpnb1 Tarbp1 Ap1s3 Pacs1 Kcnj2 Smad7 Ptpn1 Shank1 B3galt2 Gm6878 Tcf7l2
St3gal2 Ogt Fbxo41 Itga3 Ppp1r9b Tmem170b

Predicted targets whose best site is 7mer-m8 (234):
Kcmf1, Cracd, Gm9938, Zmpste24, Ostf1, Tent5d, Slc30a1, Zfp827, Yaf2, Ube2r2, Adam10, Nsd1, Atxn7, Rock1, Cobl, Xbp1, Armc1, Hmgcll1, Bhlhe22, Casd1, Sowahb, Tmem47, Babam2, Adgrl1, Map1lc3b,
Spry4, Fap, Mmd, Ppp1r9a, Tlr4, Gm28635, Trim8, Cald1, Skp1, Tnpo1, Limch1, Itsn2, Guf1, Zfp704, Pde7a, Kdm2b, Klhl9, Insig1, Prpf4b, Zc3h15, B3galt1, Gria3, Hadh, Usp24, Vav2,
Rab9b, Kcna2, Igsf10, Sox2, Spats2l, Plekha1, Qser1, Dyrk1a, Pde11a, Plag1, Chst11, Rdh10, Scrt1, Csnk1e, Foxn2, Slc39a14, Abcd1, Caln1, Ocrl, Celf1, Mgat4c, Lrp6, Zfp292, Ss18, Fem1c,
Ntng1, Triqk, Abhd2, Meis2, Snx18, Epha7, Ankrd28, Htr1a, Stard13, Rtn4, Ccdc117, Dnajb9, Prss12, Slc5a3, Aph1a, Foxf2, Kcnv2, Vps36, Dcun1d4, Adh6-ps1, Mark3, Septin7, Maf, Bdnf, Nup50l,
Samd12, Skap2, Usp36, Fnbp1l, Grik3, Traf4, Pcgf3, Dusp1, Slc4a7, Xpr1, Fbxw7, Stox2, Klhl13, Pou3f3, Samd4, Ier5l, Ppm1f, Zfp202, Efna5, Fbxw11, Cnn3, Klf7, Skil, Plxdc2, Map3k2,
Mios, Bhlhe41, Cbx7, Slc4a1, Grm5, Camsap2, Pdzd4, Onecut2, Sgms1, Dcaf12, Gramd1b, Tmem68, Pcdh8, Bltp3a, Gabarapl2, Ajuba, D630045J12Rik, Ksr2, Marcks, Jade1, Npm1, Smg5, Prrx1, Txnl1, Chmp1a,
Vmac, Tex2, Abhd13, Ss18l1, Prune2, Adarb2, Prkd1, Ammecr1l, Ccdc134, Hmox2, Zbtb1, Chl1, Pnisr, Ank3, Oprl1, Krt84, Ctnnd1, Kif2a, Parpbp, Gmps, Ablim1, Myo1c, Grip1, Lzic, Zbtb44,
Rnf145, Rab2a, Rims3, Nrf1, Tomt, Ube3c, Sypl1, Ky, Oaf, Alg9, Irf2bpl, Zdhhc15, Mcmbp, Ank2, Sc5d, Hsph1, Ppp1r2, Phf21a, Ppm1l, Dr1, Whamm, Bag4, Gucy1a2, Nkain3, Uevld,
Pabir1, Actr2, Kctd16, Rab5b, Satb2, Sgms2, Lrrc8c, Crtc1, Syncrip, Fxn, 0610030E20Rik, Naa50, Akap1, Jazf1, Pik3ca, Nrcam, Cask, Hey2, Rnf44, Ralgapb, Cyld, Txlnb, Cited2, Ccn4, Hoxa10,
Ppp1r13b, Evx2, Atad5, Wdr5, Tob1, Cd47, Klf15, Ptch2, Cavin1

Predicted targets whose best site is 8mer (489):
9130213A22Rik 9330159F19Rik Aadat Aak1 Aatk Acvr1 Acvr1c Adam22 Adamts18 Adcy6 Add2 Add3 Adgrg6 Adgrl2 Adra2c Aebp2 Ago1 Ago2 Ago3 Ahcyl1 Akap17b Akap7 Aldh6a1 Amph Ankrd34b
Anxa11 Ap5b1 Arcn1 Arel1 Arf4 Arhgap29 Arhgap31 Arhgdia Arhgef3 Arrdc3 Asap1 Asb14 Asxl3 Atad2 Atad2b Atoh8 Atp8a1 Atp9a Atxn1 B4galt6 Bace2 Bach2 Bcl2l12 Bcl2l13 Bend4
Bicd1 Bmp2k Bnc2 Bnip3 Bod1l Braf Brd4 Brms1l C2cd2 Cacna1b Cacnb4 Cadm2 Cbarp Cbfa2t3 Ccbe1 Ccnj Ccny Cd2ap Cdc23 Cdc42bpa Cdc42se1 Cdo1 Cdsn Cdv3 Cebpa
Celf6 Cep250 Cep83 Cfap161 Champ1 Chic1 Chmp2b Clcn5 Clock Clptm1l Cnnm3 Cnot6 Cntn1 Col25a1 Col5a1 Colec12 Coro1c Creb3l1 Cttn Cul5 Cyb561 Cyb5b Dab2ip Dazap2 Dcbld1
Dcun1d1 Dcun1d3 Ddb2 Ddi2 Ddx6 Dennd5b Dennd6a Denr Dmxl1 Dnai4 Dnajc15 Dock9 Dok4 Drgx Dscam Dusp4 Dync1li2 Dyrk2 Ebf1 Ebf3 Ednrb Efnb2 Egln1 Egr3 Eif5
Elavl2 Elavl4 Ell Ell2 Elmo1 Enkur Epas1 Ephb1 Epm2a Etl4 Evi5 Exoc4 Fam120c Fam168a Fam171a1 Fam222b Fam43a Fam78a Fam91a1 Far2 Farp1 Fat3 Fbxo28 Fbxo42 Fchsd2
Fdx1 Fgf9 Fhl3 Fign Flot1 Fmr1 Fnbp1 Fndc3b Fosl2 Foxn3 Foxo3 Fpgt Frs2 Fxr1 Fzd3 Gab2 Gabrb1 Gcnt4 Gdf6 Gins3 Git2 Gja3 Gk Glb1l Gm10032
Gm5819 Gmfb Gnaq Gnaz Gorasp1 Gpr155 Gpr158 Gpr85 Grem1 Gxylt1 H2-T13 H6pd Hand1 Hdac9 Hilpda Hoxa9 Htr4 Hycc2 Igdcc3 Igf1r Igsf3 Ikzf1 Inpp5a Ints13 Isl1
Jaml Kcnc3 Kcnj3 Kcnq3 Kdelr1 Kdelr2 Kdm5a Khdc4 Kif19a Klf13 Kmt2a Kpna3 Ktn1 L1cam Lancl3 Larp4 Ldlr Lhx1 Lhx3 Lims1 Lmtk2 Lonrf2 Lpp Lrrk1 Lsm14a
Magi1 Mak Map1b Map2k6 Mapk1 Mapre3 Mast4 Mbnl2 Mecom Med1 Med12l Mef2c Mef2d Mfap3 Mitf Mllt1 Mme Mmp16 Mob1b Mphosph9 Mpv17l Mrtfb Mrto4 Msn Mtch2
Mtss1 Mturn Muc19 Myadm Myo19 Myo1b N4bp1 Nap1l1 Ncald Ncbp3 Nckap1 Ncoa4 Ncoa4-ps Neurl1b Nf1 Nfat5 Nfic Nid1 Nkx2-2 Nnmt Nptx1 Npy4r Nrn1 Nsd2 Nsd3
Nsmce3 Nuak1 Nudt10 Nufip2 Numb Nup155 Nup62cl Onecut3 Opn3 Or10d5j Orc5 Ostm1 Otud6b P2rx6 Pafah1b1 Paip2 Palld Parm1 Pbx2 Pcdh18 Pcmt1 Pcmtd1 Pcnx1 Pcx Pde3a
Pdia4 Pdk4 Pdzd2 Pdzd8 Pex5 Phf13 Pi4k2a Pik3ap1 Pirt Pla2g12a Pld1 Plekha7 Plet1 Pnpla2 Pou2f1 Ppil1 Ppm1a Ppp3r1 Ppp4r2 Prdm1 Prelid3b Prepl Prkacb Prkcz Prlr
Prr15l Prrg3 Ptpn4 Ptprg Ptprn2 Pura Pygo2 Pyroxd2 Qki Rab10 Rab19 Rab21 Rab6b Rac1 Ralgps1 Ralgps2 Rapgef5 Rapgef6 Rarg Rasa1 Rasef Rbm15 Rcor1 Rd3 Rdx
Rere Ret Retreg1 Rfxap Rgma Rgs17 Rgs2 Rhobtb1 Rimbp2 Rimkla Rnf144a Rnf144b Rnf152 Rnf208 Rnf24 Rprd1b Rsc1a1 Rsf1 Rsu1 Samtor Sav1 Sec11a Selenoi Septin9 Sesn2
Setd7 Sez6l2 Sh3bp4 Shc4 Siral2 Slc1a2 Slc22a1 Slc23a2 Slc25a51 Slc30a10 Slc30a9 Slc35b4 Slc35d1 Slc39a9 Slc43a2 Slc44a2 Slc7a14 Slco3a1 Slit3 Slitrk4 Smad1 Smc6 Smim13 Snap23 Snx30
Snx4 Sp3 Spin1 Srpx2 Srsf5 St8sia1 St8sia5 Stam Stau2 Surf2 Sv2c Syndig1 Tacc1 Taf15 Taf4 Tagln3 Tapt1 Tbc1d22a Tcim Tctn3 Tectb Tenm4 Tgfbi Thbs2 Tmem108
Tmem115 Tmem145 Tmem260 Tmem50b Tmem74 Tmod2 Tnfaip8 Tnfsf13b Tnk2 Tns1 Tox3 Trabd2b Trim37 Trim52 Tro Trp53inp1 Trp53inp2 Tsnax Tspan9 Ttc21b U2surp Ube2f Ube2h Ube2q2 Ube2w
Ubn2 Ubxn10 Unkl Usp13 Vamp3 Vbp1 Vldlr Vps26b Vps33a Vwa3b Wasf2 Wasl Wdr47 Wdr76 Wfdc9 Whr1 Wipf1 Wipi2 Wnt2 Wnt2b Wnt4 Wwc2 Wwox Ywhag Zbtb20
Zbtb24 Zbtb37 Zbtb7a Zcchc14 Zdhhc20 Zfand4 Zfc3h1 Zfp280b Zfp36 Zfp36l1 Zfp397 Zfp697 Znrf1 Zzef1
